abnormal Hensen stripe morphology
Mus musculus, Mouse Genome Informatics, Mammalian Phenotype annotations of single-gene genotypes

any structural anomaly of the dark, nonstriated, V-shaped band (ridge) found on the underside of the tectorial membrane (TM) in the basal region of the cochlea, from which fine gelatinous trabeculae extend to fix the TM to the border cells, i.e. cells directly adjacent to the inner phalangeal cells; Hensen's stripe is continuous with a more external homogeneous basal layer, from which a marginal band of an amorphous substance originates; the marginal net extends from the marginal band and attaches the lateral border of the TM to Hensen's cells of the organ of Corti. Hensen's stripe and the homogeneous basal layers display interruptions through which the fibrillar structure of the TM is visible

Identifier: MP:0013961
Synonyms: abnormal Hensen's stripe morphology
Parent terms: is a abnormal scala media morphology
Child terms with annotated genes: absent Hensen stripe (4)

Genes whose perturbation gives this phenotype (2):
- Pou1f1 (POU domain, class 1, transcription factor 1): Pou1f1<dw>/Pou1f1<dw> PMID:19176829
- Tecta (tectorin alpha): Tecta<tm3.1Gpr>/Tecta<+> PMID:24363064; Tecta<tm4.1Gpr>/Tecta<+> PMID:24363064; Tecta<tm5.1Gpr>/Tecta<+> PMID:24363064

Further genes annotated to more specific terms (3):
- Ceacam16 (CEA cell adhesion molecule 16)
- Tectb (tectorin beta)
- Otoa (otoancorin)
